histone H4-R3 methylation (GO:0043985)
Rattus norvegicus, miEAA, GO Annotations indirect mature

microRNAs (1):
- rno-miR-18a-5p
